Organism: Homo sapiens
Source: miEAA, HMDD precursor

microRNAs (3):
hsa-mir-15a hsa-mir-16-1 hsa-mir-16-2

microRNA set: Patau Syndrome
